Organism: Mus musculus
Source: Enrichr library Azimuth 2023
Set type: marker genes of a cell type
Resource: https://azimuth.hubmapconsortium.org/

Genes (9):
- Bmpr1b (bone morphogenetic protein receptor, type 1B)
- Cdh18 (cadherin 18)
- Foxp2 (forkhead box P2)
- GM28928
- Khdrbs3 (KH domain containing, RNA binding, signal transduction associated 3)
- Nrxn1 (neurexin I)
- Shisa6 (shisa family member 6)
- Sulf2 (sulfatase 2)
- Zfpm2 (zinc finger protein, multitype 2)

Set: Mouse Motor Cortex-cross-species cluster-Layer 6 Glutamatergic Neuron, Corticothalamic-Projecting 1
